# vasopressin receptor activity (GO:0005000)

Organism: Homo sapiens
Source: miEAA, GO Annotations indirect mature

microRNAs (67):
hsa-miR-1-3p, hsa-miR-1244, hsa-miR-126-5p, hsa-miR-1266-5p, hsa-miR-1276, hsa-miR-1293, hsa-miR-200b-3p, hsa-miR-200c-3p, hsa-miR-21-5p, hsa-miR-221-5p, hsa-miR-26b-5p, hsa-miR-3125, hsa-miR-3128, hsa-miR-335-5p, hsa-miR-3606-3p, hsa-miR-363-5p, hsa-miR-3664-3p, hsa-miR-369-3p, hsa-miR-374a-5p, hsa-miR-374b-5p, hsa-miR-3916, hsa-miR-4252, hsa-miR-429, hsa-miR-4433a-3p, hsa-miR-4470,
hsa-miR-4476, hsa-miR-4480, hsa-miR-4483, hsa-miR-4518, hsa-miR-451a, hsa-miR-4698, hsa-miR-4768-3p, hsa-miR-4793-3p, hsa-miR-4795-3p, hsa-miR-508-5p, hsa-miR-513a-3p, hsa-miR-513c-3p, hsa-miR-548aj-5p, hsa-miR-548e-5p, hsa-miR-548f-5p, hsa-miR-548g-5p, hsa-miR-548x-5p, hsa-miR-5692b, hsa-miR-5692c, hsa-miR-5697, hsa-miR-574-5p, hsa-miR-607, hsa-miR-6512-3p, hsa-miR-6720-5p, hsa-miR-6745,
hsa-miR-6748-5p, hsa-miR-6756-5p, hsa-miR-6766-5p, hsa-miR-6769a-5p, hsa-miR-6769b-5p, hsa-miR-6818-5p, hsa-miR-6849-3p, hsa-miR-6859-5p, hsa-miR-6867-5p, hsa-miR-6876-5p, hsa-miR-6880-5p, hsa-miR-766-3p, hsa-miR-7703, hsa-miR-8063, hsa-miR-8073, hsa-miR-8084, hsa-miR-944
